GO term: mevalonate kinase activity
Species: Rattus norvegicus
Database: Gene Ontology annotations
Description: Catalysis of the reaction: (R)-mevalonate + ATP = (R)-5-phosphomevalonate + ADP + 2 H+.
Identifier: GO:0004496
Parent terms: is a kinase activity; is a phosphotransferase activity, alcohol group as acceptor
Aspect: molecular function
Evidence codes: EXP inferred from experiment; IBA biological aspect of ancestor; IDA direct assay; IEA electronic annotation; ISO sequence orthology

Genes annotated directly (1):
- Mvk (mevalonate kinase): enables, EXP PMID:14680942; IDA PMID:197206; IDA PMID:2158094; IDA PMID:7904598; 3 more
